microRNA set: sensory perception of temperature stimulus
Species: Homo sapiens
Database: miEAA, miRPathDB GO Biological process mature

microRNAs (1):
hsa-miR-126-3p
